phosphatidylcholine intramembrane carrier activity
Dictyostelium discoideum, Gene Ontology annotations

Enables the transport of phosphatidylcholine from a region of a membrane to a different region on the same membrane.

Identifier: GO:0008525
Parent terms: is a intramembrane lipid carrier activity
Aspect: molecular function
Evidence codes: IBA biological aspect of ancestor

Genes annotated directly: enables, IBA (4):
- pitB (hypothetical protein)
- pitA (hypothetical protein)
- pitD (phosphatidylinositol transfer protein)
- pitC (phosphatidylinositol transfer protein)
